Organism: Rattus norvegicus
Source: miEAA, miRWalk GO mature

microRNAs (1):
rno-miR-144-3p

microRNA set: GO0014065 phosphatidylinositol 3 kinase cascade
